Set: PMC6547541-13059 2019 1713 MOESM2 ESM.xlsx-Eig DN-Unnamed 76
Species: Homo sapiens
Database: Enrichr library Rummagene signatures
Study: PMC6547541
Set type: gene sets mined from supplementary tables of open-access papers
Resource: https://rummagene.com/

Labelled down (14):
SIPA1, TET3, TMPRSS2, TNFRSF10A, TNFRSF10B, TNFRSF10C, TNFRSF10D, TPBG, TRAF7, UBD, WDR77, WWC1, YAP1, ZFP36L1
